negative regulation of filamentous growth of a population of unicellular organisms in response to pH
Candida albicans SC5314, Gene Ontology annotations

Any process that stops, prevents or reduces the frequency, rate or extent of filamentous growth of a population of unicellular organisms in response to pH.

Identifier: GO:1900742
Synonyms: down regulation of filamentous growth of a population of unicellular organisms in response to pH; down-regulation of filamentous growth of a population of unicellular organisms in response to pH; downregulation of filamentous growth of a population of unicellular organisms in response to pH
Parent terms: is a negative regulation of response to stimulus; is a negative regulation of filamentous growth of a population of unicellular organisms; is a regulation of filamentous growth of a population of unicellular organisms in response to pH
Regulates: negatively regulates filamentous growth of a population of unicellular organisms in response to pH
Child terms with annotated genes: negative regulation of filamentous growth of a population of unicellular organisms in response to neutral pH (1)
Aspect: biological process
Evidence codes: IMP mutant phenotype

Genes annotated directly (4):
- BCR1 (transcription factor BCR1): acts upstream of or within, IMP PMID:37933972
- CRK1 (cyclin-dependent serine/threonine protein kinase): acts upstream of or within, IMP PMID:12114968
- RFG1 (HMG domain-containing transcriptional repressor): acts upstream of or within, IMP PMID:37933972
- RIM101 (alkaline-responsive transcriptional regulator): acts upstream of or within, IMP PMID:37933972

Further genes annotated to more specific terms (1):
- HAP5 (Hap5p)
